# spliceosomal snrnp assembly

Organism: Homo sapiens
Source: Harmonizome dataset GO Biological Process Annotations 2015
Set type: biological process

The aggregation, arrangement and bonding together of one or more snRNA and multiple protein components to form a ribonucleoprotein complex that is involved in formation of the spliceosome. (Gene Ontology, GO_0000387)

Genes (36):
CD2BP2, CLNS1A, DDX20, GEMIN2, GEMIN4, GEMIN5, GEMIN6, GEMIN7, GEMIN8, NCBP1, NCBP2, PHAX, PRMT5, PRMT7, PRPF19, PRPF3, PRPF31, PRPF6, PRPF8, SART1, SART3, SNRPB, SNRPC, SNRPD1, SNRPD2,
SNRPD3, SNRPE, SNRPF, SNRPG, SNUPN, SRSF10, SRSF12, STRAP, TGS1, USP4, WDR77

Link: http://amigo.geneontology.org/amigo/term/GO:0000387
